Organism: Homo sapiens
Source: Harmonizome dataset GeneRIF Biological Term Annotations
Set type: biological term
Association: gene-biological term associations from literature-supported statements describing functions of genes
Measurement: association by literature curation

Genes (9):
- GDI1 (GDP dissociation inhibitor 1)
- APP (amyloid beta precursor protein)
- EIF4E (eukaryotic translation initiation factor 4E)
- SEMA3A (semaphorin 3A)
- NRP2 (neuropilin 2)
- CYP2D6 (cytochrome P450 family 2 subfamily D member 6 (gene/pseudogene))
- SCN5A (sodium voltage-gated channel alpha subunit 5)
- SEMA3B (semaphorin 3B)
- SEMA3F (semaphorin 3F)

Gene set: repulsion
